Organism: Homo sapiens
Source: ChEA3 tissue library, cervix
Content: genes co-expressed with the factor in samples of this tissue

Co-expressed genes (300):
ZNF101, SSTR2, GABPB2, TAF8, CPAMD8, TSLIG3C, ORAI2, ZNF8, COX18, CA5A, MBD5, BCAS4, OPA3, PDE6A, ZBTB8B, SLC19A3, ZNF432, ZNF70, METTL2B, TMEM116, SAR1B, ZNF552, C4orf36, IKZF3, HNRNPA1P54,
ZNF506, ILKAP, IFT22, CLN8, PDE4C, ZNF677, NIBAN3, LRCH3, SLFN12L, PLEKHM1P1, SEC14L6, CHST12, FBXL18, HELB, GNRHR2, SYT5, ZNF439, SLC27A5, ZNF726, POLN, ZNF250, SLC36A2, RP11-229P13.2, ZNF829, PPM1K,
CCDC30, CFAP251, NOTCH4, ZNF99, TAPBPL, ZNF440, YIPF4, IQCN, KLRD1, CNKSR3, RP11-153M7.3, CCDC125, KCNJ6, ASPA, KCNA7, RP11-648O15.1, HERC2P8, RSPH3, GRAMD4P3, HERC2P5, LRTOMT, KANK3, ZNF419, PTPN7, ZNF487,
ZNF321P, RP11-74M13.4, SLC35E2A, ST3GAL2, SLC14A1, FUT2, UGT1A1, COL9A1, PCDHB16, GUSBP5, AS3MT, CELP, SNX29P2, ZNF875, KAT7, TRAPPC2, THAP6, FREM2, ZDHHC15, HMGB1P39, DYNC2LI1, ZNF543, LRMDA, AL354828.2, GFOD2,
PDE1B, LRRC37A5P, COL28A1, ENDOV, LRRC57, PLA2G4D, TLR7, C2, DMC1, ZNF716, MITD1, CNTNAP2, HTN1, TRIM69, ABHD1, DZANK1, AMD1P4, LMOD3, SULT2A1, EIF1AY, PARP15, ITIH5, NSG1, RP11-58E21.1, SEPTIN14,
FAM221A, NOTO, CEP112, TIPE3, CCDC150, TMEM67, RP5-1000K24.2, ZNF519, RP11-849H4.2, TMC1, OTUD6A, SRP72P2, TTLL10, PGBD4, ATP1A4, CCDC144NL, C15orf40, XXBAC-BCX105G6.12, C2orf92, CTB-50L17.14, C6orf141, AP006285.1, AP006285.2, CCDC24, ZC3H12D,
TCF23, OLA1P2, GDF5-AS1, DMGDH, CHRNB4, RP3-499B10.3, PRKAB1, KCNG4, BCAS3, GPR4, PGM5P2, DNM1P46, EXD1, GP2, SPN, ABCC13, CATSPER2, EPHA10, RP4-673D20.3, ZNF26, ZNF268, PADI4, PPM1D, RPL21P122, RAMP3,
BHMT, KNG1, SLC30A8, AC004076.7, ACSBG1, NOS2P3, AC092933.4, WDR93, UGT2A1, NWD1, C12orf60, MYL10, CCDC27, RPLP0P2, C10orf67, SCD5, RPS11P6, DUSP28, CRCP, IRAK1BP1, B3GALT1, PMCHL2, AC007040.11, RP11-231P20.6, VSIG1,
AC008132.13, WFDC11, CLCN3P1, PPP1R13B, LAMB4, USHBP1, NBEAP1, MAGEB10, GCC2, AIRIM, RP11-2I17.1, HINFP, MTND1P10, GFRAL, MYOG, ZNF430, ZNF20, GOLGA2P9, AC138517.6, ALOX12P2, LLNLF-173C4.1, SUCLG2P4, SKA2P1, RAB36, CFAP107,
CCL16, RP11-586D19.1, CA5B, AC068044.1, ZSWIM7, ASB3, ZFP2, FAM197Y2, CTB-134H23.3, LGALS14, MYH13, TCEANC2, CTD-2554C21.2, CTD-2349B8.1, SPTSSB, PRORY, SNX18P12, MCHR2, TFDP2, OR7E21P, BCAS1, ATP12A, INSL3, MYH4, CH17-125A10.1,
KRTAP5-4, HAVCR1, LY6G5C, AC126365.1, ZIC4, SLC39A5, SNX18P14, CCDC60, ABRAXAS1, TYW5, RAC1P4, DEPDC4, GFRA1, RP11-417N10.5, RP11-457M11.6, SPPL2A, PLXDC1, SUN3, CYCSP35, RP11-262D11.2, GTPBP10, RBMXP2, ZNF540, RP11-455G16.1, RPL12P42,
NRROS, ATP9B, TADA2B, RP1-140J1.4, RNF125, ZNF83, ABCC9, TRAPPC4, GREB1, CRX, ILDR1, RASL10A, KRT8P24, KRT18P51, HNRNPABP1, ZNF274, TMEM41B, HNRNPA1P43, DRC8, IPO5P1, DSCAM, PPIAP13, PANO1, PPP1R14BP2, PCDHGA8

Transcription factor: ZNF264 (zinc finger protein 264)
